Set: Inhibition of adenylate cyclase pathway
Species: Homo sapiens
Database: Harmonizome dataset Reactome Pathways 2014
Link: http://www.reactome.org/PathwayBrowser/#/R-HSA-997269
Set type: pathway

Genes (14):
- ADCY6 (adenylate cyclase 6)
- ADCY7 (adenylate cyclase 7)
- GNAI3 (G protein subunit alpha i3)
- GNAT3 (G protein subunit alpha transducin 3)
- ADCY2 (adenylate cyclase 2)
- GNAI1 (G protein subunit alpha i1)
- ADCY9 (adenylate cyclase 9)
- GNAI2 (G protein subunit alpha i2)
- GNAL (G protein subunit alpha L)
- ADCY3 (adenylate cyclase 3)
- ADCY1 (adenylate cyclase 1)
- ADCY8 (adenylate cyclase 8)
- ADCY4 (adenylate cyclase 4)
- ADCY5 (adenylate cyclase 5)
